# Dual Incision in GG-NER

Organism: Rattus norvegicus
Source: Reactome, Enrichment Map gene sets
Note: members projected from human orthologs

Genes (40):
Chd1l, Cul4a, Cul4b, Ddb1, Ddb2, Ercc1, Ercc2, Ercc3, Ercc4, Ercc5, Gtf2h1, Gtf2h2, Gtf2h3, Gtf2h5, Parp1, Parp2, Pcna, Pold1, Pold2, Pold3, Pold4, Pole, Pole2, Pole3, Pole4,
Polk, Rbx1, Rfc1, Rfc2, Rfc3, Rfc4, Rfc5, Rpa1, Rpa2, Rpa3, Rps27a, Ubb, Ubbl1, Ubc, Xpa

Identifier: R-RNO-5696400.1
